Organism: Homo sapiens
Source: Harmonizome dataset Pathway Commons Protein-Protein Interactions
Set type: interacting protein
Association: protein-protein associations from low-throughput or high-throughput protein-protein interaction data
Measurement: association by data aggregation

Genes (88):
- AMOT (angiomotin)
- AMOTL1 (angiomotin like 1)
- ANAPC1 (anaphase promoting complex subunit 1)
- CCDC85C (coiled-coil domain containing 85C)
- CCP110 (centriolar coiled-coil protein 110)
- CDK5RAP2 (CDK5 regulatory subunit associated protein 2)
- CEP192 (centrosomal protein 192)
- CEP72 (centrosomal protein 72)
- CEP85 (centrosomal protein 85)
- CGN (cingulin)
- CNTROB (centrobin, centriole duplication and spindle assembly protein)
- CPAP (centrosome assembly and centriole elongation protein)
- CPVL (carboxypeptidase vitellogenic like)
- CSPP1 (centrosome and spindle pole associated protein 1)
- CTNNB1 (catenin beta 1)
- CYLD (CYLD lysine 63 deubiquitinase)
- DDX1 (DEAD-box helicase 1)
- ECPAS (Ecm29 proteasome adaptor and scaffold)
- EIF4ENIF1 (eukaryotic translation initiation factor 4E nuclear import factor 1)
- ENTR1 (endosome associated trafficking regulator 1)
- FKBP6 (FKBP prolyl isomerase family member 6 (inactive))
- FOSL1 (FOS like 1, AP-1 transcription factor subunit)
- FUBP3 (far upstream element binding protein 3)
- GIGYF1 (GRB10 interacting GYF protein 1)
- GRIP1 (glutamate receptor interacting protein 1)
- HNF4A (hepatocyte nuclear factor 4 alpha)
- JCAD (junctional cadherin 5 associated)
- KIAA1549 (KIAA1549)
- KIAA1671 (KIAA1671)
- KRT18 (keratin 18)
- LATS2 (large tumor suppressor kinase 2)
- LIMD1 (LIM domain containing 1)
- LIN7C (lin-7 cell polarity scaffold C)
- LZTS2 (leucine zipper tumor suppressor 2)
- MAGI1 (membrane associated guanylate kinase, WW and PDZ domain containing 1)
- MAP4K4 (mitogen-activated protein kinase kinase kinase kinase 4)
- MIPOL1 (mirror-image polydactyly 1)
- MOB1A (MOB kinase activator 1A)
- MPDZ (multiple PDZ domain crumbs cell polarity complex component)
- MPHOSPH9 (M-phase phosphoprotein 9)
- MYC (MYC proto-oncogene, bHLH transcription factor)
- NCKAP5L (NCK associated protein 5 like)
- NIN (ninein)
- NINL (ninein like)
- NOTCH1 (notch receptor 1)
- NOTCH2 (notch receptor 2)
- NT5C2 (5'-nucleotidase, cytosolic II)
- OFD1 (OFD1 centriole and centriolar satellite protein)
- PAK4 (p21 (RAC1) activated kinase 4)
- PALS1 (protein associated with LIN7 1, MAGUK p55 family member)
- PARD3 (par-3 family cell polarity regulator)
- PATJ (PATJ crumbs cell polarity complex component)
- PDZD11 (PDZ domain containing 11)
- PHLDB2 (pleckstrin homology like domain family B member 2)
- PKP4 (plakophilin 4)
- PLEKHA1 (pleckstrin homology domain containing A1)
- PLEKHA5 (pleckstrin homology domain containing A5)
- PLEKHA7 (pleckstrin homology domain containing A7)
- PLEKHG1 (pleckstrin homology and RhoGEF domain containing G1)
- PPP1R13B (protein phosphatase 1 regulatory subunit 13B)
- PTPN13 (protein tyrosine phosphatase non-receptor type 13)
- PTPN14 (protein tyrosine phosphatase non-receptor type 14)
- RADIL (Rap associating with DIL domain)
- RBM15 (RNA binding motif protein 15)
- SIPA1L1 (signal induced proliferation associated 1 like 1)
- SIPA1L2 (signal induced proliferation associated 1 like 2)
- SIPA1L3 (signal induced proliferation associated 1 like 3)
- SORBS1 (sorbin and SH3 domain containing 1)
- SPICE1 (spindle and centriole associated protein 1)
- SSX2IP (SSX family member 2 interacting protein)
- STXBP4 (syntaxin binding protein 4)
- TBK1 (TANK binding kinase 1)
- TBKBP1 (TBK1 binding protein 1)
- TCHP (trichoplein keratin filament binding)
- TJP1 (tight junction protein 1)
- TJP2 (tight junction protein 2)
- TNIP1 (TNFAIP3 interacting protein 1)
- TNRC6B (trinucleotide repeat containing adaptor 6B)
- TP53BP2 (tumor protein p53 binding protein 2)
- TUBG1 (tubulin gamma 1)
- TUBGCP2 (tubulin gamma complex component 2)
- TUBGCP3 (tubulin gamma complex component 3)
- TUFT1 (tuftelin 1)
- UBC (ubiquitin C)
- UBD (ubiquitin like modifier D)
- USP54 (ubiquitin specific peptidase 54)
- YWHAQ (tyrosine 3-monooxygenase/tryptophan 5-monooxygenase activation protein theta)
- ZNF263 (zinc finger protein 263)

Gene set: NME7
NME/NM23 family member 7.  (NCBI Entrez Gene Database, 29922)
Link: http://www.ncbi.nlm.nih.gov/gene/29922
